# sudden cardiac death

Organism: Homo sapiens
Source: Harmonizome dataset HPO Gene-Disease Associations
Set type: phenotype
Association: gene-phenotype associations by mapping disease genes to disease phenotypes
Measurement: association by data aggregation

The heart suddenly and unexpectedly stops beating resulting in death within a short time period (generally within 1 h of symptom onset). (Human Phenotype Ontology, HP_0001645)

Genes (88):
ABCA12, ABCC6, ACADVL, AKT1, ANK2, BAZ1B, CACNA1C, CALM1, CASQ2, CLCF1, CLIP2, CPT1A, CRLF1, CSRP3, CTSH, DNAJC19, DSC2, DSG2, DSP, DTNA, ELN, EMD, EYA4, FGFR3, GBA1,
GNAI2, GPD1L, GPX4, GTF2I, GTF2IRD1, HBB, HCRT, HFE, HLA-B, HLA-DQB1, HLA-DRB1, JUP, KCNE1, KCNE2, KCNH2, KCNQ1, KIT, LAMP2, LDB3, LIMK1, LMNA, MOG, MT-CO1, MT-CO2, MT-CO3,
MT-ND1, MT-ND4, MT-ND5, MT-ND6, MT-TF, MT-TH, MT-TL1, MT-TQ, MT-TS1, MT-TS2, MT-TW, MYH7, P2RY11, PKP2, PRKAG2, PRKAR1A, PTEN, PTPN22, RBM20, RFC2, RYR2, SCARB2, SCN4B, SCN5A, SLC19A2,
SLC2A10, TBL2, TGFB3, TGFBR1, TGFBR2, TMEM43, TNFSF4, TRDN, TSPYL1, UROD, WAS, WIPF1, ZNF365

Link: http://compbio.charite.de/hpoweb/showterm?id=HP:0001645
